# insulin

Organism: Homo sapiens
Source: Harmonizome dataset Phosphosite Textmining Biological Term Annotations
Set type: biological term
Association: protein-biological term associations by occurrence of biological term in abstracts of publications describing phosphosite on protein
Measurement: association by text-mining

Genes (357):
SH2D3A, EPOR, LEPR, TSSK3, ITPR1, PFKFB2, NDRG1, NFATC4, EPN1, IRS4, STAT3, SGK2, MAP3K5, CDC37, BAIAP2L1, FOXA2, MAPK8, LNPEP, FASN, EXOC4, STAT5A, GPAM, ESYT1, MAPK9, OPRM1,
PCBP1, PTK2B, ACLY, BRSK2, PAK1, LMNA, ABCA1, TCF3, GRB10, PRKD1, BAIAP2, IRS2, TFEB, CACNB2, LRP1, SGK3, STAT6, ARHGAP5, EP300, PRKCQ, JUN, AQP2, TSC1, TBC1D4, PIK3R3,
EEF1A1, FOXO4, CALM1, C2CD5, RYR2, SCNN1A, CCT2, ERN1, CACNA1D, RACK1, CAMK2G, MAFA, ACACA, HTT, EGFR, PRKAR2A, GSK3B, CAMK2A, RALGAPA2, MAPK1, PTPRA, PIK3R1, CYTH2, CDK16, STAT5B,
PYGL, SNTB2, CNGB1, BAD, BLVRA, TTYH2, GSK3A, KCNA4, NDRG2, SIK3, NFE2L2, TBC1D1, PRKCB, SLC12A1, PRKCE, ARHGAP31, ATP5F1B, DNAJC5, MAPK14, ATP1A1, OPRK1, ARHGAP22, BRCA1, FBXW8, PYGB,
TNK2, EIF4B, STXBP4, NTRK2, SKI, MAPKAP1, ABCC8, ESR1, SHC1, RPH3A, BIRC5, AHSG, CAVIN1, CREBBP, AKT3, PPARG, SCN5A, EEF2, SCNN1G, SREBF1, CCDC88A, CLK2, SRC, ITGB1, IRS1,
PIK3R2, SP1, PPARA, POLDIP3, DAB1, ENSA, CLASP2, WNK1, STK4, STXBP3, FABP3, AKT2, SLC12A3, IP6K2, CFL1, FOXO6, IL2RB, IGF1R, ATF2, PDPK1, MKNK2, SOCS3, USF1, CDK5, PLCG1,
GLP1R, YY1, VIM, MAP2K1, ARFIP2, ADRB2, SREBF2, RELA, GRIN1, NFKBIA, PIKFYVE, HSPB8, EIF2AK3, MAP3K11, PRKCZ, SLC2A2, LIFR, RB1, PRKCA, ARFIP1, RPS6KB2, MAPK15, MAPKAPK2, RPS6KA4, SMARCD3,
LIPE, AKT1, IKBKB, IL4R, PPP1R3F, KCNJ11, PPP1R12A, SYN2, VAMP7, PLCB3, STK11, CRYAB, NOX4, SRSF5, DDR1, ARHGDIA, H1-1, FOXO1, CAMK1, EIF2S1, PGR, AR, THOC5, NCOA3, INPPL1,
EDC3, PXN, IGFBP1, HK2, GAB1, ULK1, RET, FOXG1, INSR, MYO5A, PDHA1, SPRY2, CRK, ELK1, NR2C2, JAK2, SLC9A3, BRAF, CCND1, REPS2, PTPN11, GATA4, METTL1, ANXA1, CTNNB1,
PRKAA2, SGK1, KHSRP, CNGA1, CAMK2B, ZFP36L1, CBLB, SNAPIN, PDE3A, HSPB6, CDKN1A, CREB1, CRTC2, IGFBP3, SH2B1, GAB2, NEDD4L, RBL2, KCNA3, PLCB1, DOK2, EIF2B5, JAK1, CAV1, FLNC,
STK3, PRKAA1, PDX1, SORBS1, HSF1, SLC9A1, IGFBP6, SLC2A4, APPL1, ALK, CACNA1C, NEUROD1, RPS6KA1, PLD2, CEACAM1, MKNK1, CYTH3, GYS1, SIK2, RPS6KB1, TSC2, GLIS2, SCNN1B, NR5A2, FABP4,
IGFBP5, DLC1, CARHSP1, SNAP25, CAMK2D, FOXO3, AKT1S1, CEBPB, ARRB1, PTEN, MDM2, CBL, MTOR, PRKCD, STAT1, ERBB2, EIF4E, MAPK3, EIF4G1, HDAC5, CCR5, MXD1, SIK1, PDZD11, NEU3,
NUAK1, ITGB4, THEM4, DUSP6, PTK2, CDK7, DPYSL2, NPHS1, EIF4EBP1, DPYSL3, MAP2K4, CYTH1, SH2B2, NOS3, EEF2K, CEBPA, RAPGEF1, IGFBP2, PNPLA2, DAPP1, PDE3B, PLA2G6, PTPN6, RPTOR, SIRPA,
SYK, GATA2, RPS6, GRB14, NR3C1, KLC1, FXYD1, GRIN2C, PDGFRB, NFKB1, PKN1, PPARGC1A, MET, RHOQ, RAF1, WASL, PHB1, DOK1, STK38L, LPIN1, MGP, TP53, CAV2, MAPT, PPP1R3A,
PRKAR2B, PPP2CA, PTPN1, KIT, RICTOR, PHF20, ACACB
